decreased bone mass
Mus musculus, Mouse Genome Informatics, Mammalian Phenotype annotations of single-gene genotypes

a reduction in the total amount of bone tissue contained in the skeleton

Identifier: MP:0004016
Synonyms: reduced bone mass
Parent terms: is a abnormal bone structure
Child terms with annotated genes: osteoporosis (50); decreased trabecular bone mass (19); decreased compact bone mass (10)

Genes whose perturbation gives this phenotype (44):
- Ankrd11 (ankyrin repeat domain 11): Ankrd11<Yod>/Ankrd11<+> PMID:17986521
- Cyp19a1 (cytochrome P450, family 19, subfamily a, polypeptide 1): Cyp19a1<tm1Toda>/Cyp19a1<tm1Toda> PMID:11162635
- Rps6ka3 (ribosomal protein S6 kinase A3): Rps6ka3<tm1.1Kry>/Rps6ka3<tm1.1Kry> PMID:15109498; Rps6ka3<tm1.1Kry>/Rps6ka3<+> PMID:15109498; Rps6ka3<tm1.1Kry>/Y PMID:15109498
- Nedd4 (neural precursor cell expressed, developmentally down-regulated 4): Nedd4<Gt(XA209)Byg>/Nedd4<Gt(XA209)Byg> PMID:24080509
- Tob2 (transducer of ERBB2, 2): Tob2<tm1Tya>/Tob2<tm1Tya> PMID:18358842
- Zscan10 (zinc finger and SCAN domain containing 10): Zscan10<Gt(285B6)1.1Cmhd>/Zscan10<Gt(285B6)1.1Cmhd> PMID:25111779
- Cartpt (CART prepropeptide): Cartpt<tm1Hmh>/Cartpt<tm1Hmh> PMID:15724149
- Iapp (islet amyloid polypeptide): Iapp<tm1Sgm>/Iapp<+> PMID:14970190
- Col1a1 (collagen, type I, alpha 1): Col1a1<m1Btlr>/Col1a1<m1Btlr>
- Atp6v1h (ATPase, H+ transporting, lysosomal V1 subunit H): Atp6v1h<em1Xhd>/Atp6v1h<+> PMID:27924156
- Adipoq (adiponectin, C1Q and collagen domain containing): Adipoq<tm1Ish>/Adipoq<tm1Ish> PMID:23684624
- Lrp5 (low density lipoprotein receptor-related protein 5): Lrp5<tm1Grw>/Lrp5<tm1Grw> PMID:16293698; Lrp5<tm1Kry>/Lrp5<tm1Kry> PMID:11956231; Lrp5<tm1Kry>/Lrp5<+> PMID:11956231; 6 more
- Cthrc1 (collagen triple helix repeat containing 1): Cthrc1<tm1.2Suna>/Cthrc1<tm1.2Suna> PMID:23908115
- Esr1 (estrogen receptor 1 (alpha)): Esr1<tm1.1Lja>/Esr1<+> PMID:16234973; Esr1<tm1.1Lja>/Esr1<tm1.1Mma> PMID:16234973
- Runx2 (runt related transcription factor 2): Runx2<tm1Hkiy>/Runx2<tm1Hkiy> PMID:25244033
- Enpp1 (ectonucleotide pyrophosphatase/phosphodiesterase 1): Enpp1<m1Amgn>/Enpp1<m1Amgn> PMID:19419305
- Serp1 (stress-associated endoplasmic reticulum protein 1): Serp1<tm1Hori>/Serp1<tm1Hori> PMID:16705175
- Fbn2 (fibrillin 2): Fbn2<tm1Rmz>/Fbn2<tm1Rmz> PMID:20729550
- M2195Asr: M2195Asr/M2195Asr<+> PMID:18063435
- Lep (leptin): Lep<ob>/Lep<ob> PMID:6393185
- Ghrhr (growth hormone releasing hormone receptor): Ghrhr<lit>/Ghrhr<lit> PMID:12537301
- Cd36 (CD36 molecule): Cd36<tm1Mfe>/Cd36<tm1Mfe> PMID:17440173
- Pyy (peptide YY): Pyy<tm1Mws>/Pyy<tm1Mws> PMID:17920065
- Tmem178 (transmembrane protein 178): Tmem178<tm1Lex>/Tmem178<tm1Lex> PMID:26644563
- Cldn18 (claudin 18): Cldn18<tm1Lex>/Cldn18<tm1Lex> PMID:23299504
- Crtap (cartilage associated protein): Crtap<tm1Brle>/Crtap<tm1Brle> PMID:17055431
- Ggt1 (gamma-glutamyltransferase 1): Ggt1<tm1Zuk>/Ggt1<tm1Zuk> PMID:12810527; Ggt1<dwg>/Ggt1<dwg>
- Prlr (prolactin receptor): Prlr<tm1Cnp>/Prlr<tm1Cnp> PMID:9886812
- Gnptab (N-acetylglucosamine-1-phosphate transferase, alpha and beta subunits): Gnptab<tm1Kkol>/Gnptab<tm1Kkol> PMID:24127423; Gnptab<tm1Dkji>/Gnptab<tm1Dkji> PMID:26857995
- Fhl2 (four and a half LIM domains 2): Fhl2<tm2Wlm>/Fhl2<tm2Wlm> PMID:16079911
- Il11 (interleukin 11): Il11<tm1Moto>/Il11<tm1Moto> PMID:36424386
- Vcp (valosin containing protein): Vcp<tm1Itl>/Vcp<+> PMID:20957154
- Ptpn6 (protein tyrosine phosphatase, non-receptor type 6): Ptpn6<m1Amgn>/Ptpn6<m1Amgn> PMID:19419305
- Mgp (matrix Gla protein): Mgp<tm1Kry>/Mgp<tm1Kry> PMID:23994172
- Wdr4 (WD repeat domain 4): Wdr4<em1Bcgen>/Wdr4<em1Bcgen> PMID:39255038
- M14104Asr: M14104Asr/M14104Asr<+> PMID:18063435
- Nlrp3 (NLR family, pyrin domain containing 3): Nlrp3<tm3.1Hhf>/Nlrp3<+> PMID:22558291
- Bmncr (bone marrow associated noncoding RNA): Bmncr<tm1.1Xhl>/Bmncr<tm1.1Xhl> PMID:30352426
- Rassf2 (Ras association (RalGDS/AF-6) domain family member 2): Rassf2<tm1Dlim>/Rassf2<tm1Dlim> PMID:22227519
- Runx3 (runt related transcription factor 3): Runx3<tm1Yg>/Runx3<tm1Yg> PMID:25605327
- Suco (SUN domain containing ossification factor): Suco<Gt(KST050)Byg>/Suco<Gt(KST050)Byg> PMID:20440000
- Col10a1 (collagen, type X, alpha 1): Col10a1<tm1Ksec>/Col10a1<tm1Ksec> PMID:9015315
- Btd (biotinidase): Btd<tm1Bwol>/Btd<tm1Bwol> PMID:21051254
- Pitx3 (paired-like homeodomain transcription factor 3): Pitx3<eyl>/Pitx3<eyl> PMID:20033184

Further genes annotated to more specific terms (52):
- Akr1a1 (aldo-keto reductase family 1, member A1)
- Arhgap1 (Rho GTPase activating protein 1)
- Arl6ip5 (ADP-ribosylation factor-like 6 interacting protein 5)
- Atr (ataxia telangiectasia and Rad3 related)
- Bgn (biglycan)
- Bmal1 (basic helix-loop-helix ARNT like 1)
- Cd40 (CD40 antigen)
- Cd40lg (CD40 ligand)
- Ciita (class II transactivator)
- Clstn3 (calsyntenin 3)
- Cnot3 (CCR4-NOT transcription complex, subunit 3)
- Csf1 (colony stimulating factor 1 (macrophage))
- Efemp1 (epidermal growth factor-containing fibulin-like extracellular matrix protein 1)
- Eif2ak3 (eukaryotic translation initiation factor 2 alpha kinase 3)
- Ercc2 (excision repair cross-complementing rodent repair deficiency, complementation group 2)
- Gas5 (growth arrest specific 5)
- Hells (helicase, lymphoid specific)
- Hfe (homeostatic iron regulator)
- Id1 (inhibitor of DNA binding 1, HLH protein)
- Ifngr1 (interferon gamma receptor 1)
- Il10 (interleukin 10)
- Il6st (interleukin 6 signal transducer)
- Inpp4b (inositol polyphosphate-4-phosphatase, type II)
- Itgb2 (integrin beta 2)
- Itln1 (intelectin 1 (galactofuranose binding))
- Kl (klotho)
- Lmna (lamin A)
- Lrp6 (low density lipoprotein receptor-related protein 6)
- Ly6a (lymphocyte antigen 6 family member A)
- Mchr1 (melanin-concentrating hormone receptor 1)
- Mcph1 (microcephaly, primary autosomal recessive 1)
- Mmp14 (matrix metallopeptidase 14 (membrane-inserted))
- Ncoa1 (nuclear receptor coactivator 1)
- Nfix (nuclear factor I/X)
- P3h1 (prolyl 3-hydroxylase 1)
- Pkd1 (polycystin 1, transient receptor potential channel interacting)
- Pls3 (plastin 3 (T-isoform))
- Polg (polymerase (DNA directed), gamma)
- Ppib (peptidylprolyl isomerase B)
- Pthlh (parathyroid hormone-like peptide)
- Sfrp4 (secreted frizzled-related protein 4)
- Slc26a2 (solute carrier family 26 (sulfate transporter), member 2)
- Slc39a14 (solute carrier family 39 (zinc transporter), member 14)
- Spry2 (sprouty RTK signaling antagonist 2)
- Terc (telomerase RNA component)
- Thrb (thyroid hormone receptor beta)
- Tle4 (transducin-like enhancer of split 4)
- Tnfrsf11b (tumor necrosis factor receptor superfamily, member 11b (osteoprotegerin))
- Tnni2 (troponin I, skeletal, fast 2)
- Zap70 (zeta-chain (TCR) associated protein kinase)
- Zbtb40 (zinc finger and BTB domain containing 40)
- Zdhhc13 (zinc finger, DHHC domain containing 13)
